Organism: Homo sapiens
Source: CellMarker 2.0
Tissue: Calvaria
Condition: normal

Marker genes (1):
- FOXC1 (forkhead box C1): experiment (PMID 33473154)

Cell type: Neural crest cell, Calvaria
Papers: Dissecting human embryonic skeletal stem cell ontogeny by single-cell transcriptomic and functional analyses. Cell research 2021 (PMID 33473154)
